microRNA set: mir-638
Organism: Homo sapiens
Source: miEAA, miRBase Family precursor

microRNAs (1):
- hsa-mir-638
